GO term: pyruvate dehydrogenase (acetyl-transferring) activity
Species: Sus scrofa
Database: Gene Ontology annotations
Description: Catalysis of the reaction: N(6)-[(R)-lipoyl]-L-lysyl-[protein] + pyruvate + H+ = N(6)-[(R)-S(8)-acetyldihydrolipoyl]-L-lysyl-[protein] + CO2.
Identifier: GO:0004739
Synonyms: pyruvate dehydrogenase (lipoamide) activity
Parent terms: is a oxidoreductase activity, acting on the aldehyde or oxo group of donors, disulfide as acceptor
Aspect: molecular function
Evidence codes: EXP inferred from experiment; IBA biological aspect of ancestor; IEA electronic annotation; ISS sequence or structural similarity

Genes annotated directly (2):
- PDHA1 (pyruvate dehydrogenase E1 subunit alpha 1): enables, EXP PMID:227365; IEA; IBA | contributes to, ISS
- PDHB (pyruvate dehydrogenase E1 subunit beta): enables, IEA; IBA
